glucocorticoid biosynthetic process
Homo sapiens, miEAA, miRPathDB GO Biological process mature

microRNAs (1):
hsa-miR-4799-5p
